Disease: autosomal dominant adult-onset leukodystrophy without amyloid angiopathy
Species: Mus musculus
Database: Alliance of Genome Resources disease annotations
Description: A leukodystrophy characterized by adult onset of variable neurologic symptoms, including recurrent hemiplegic migraine associated with transient focal deficits, progressive motor abnormalities, and cognitive decline; brain imaging changes involving the deep cerebral white matter, posterior limb of the internal capsule, middle cerebellar peduncles, cerebral peduncles, and globus pallidus; micro- to macrocystic degeneration and cystatin C aggregates in the neuropil; and decreased cystatin C levels in serum and cerebrospinal fluid that has material basis in heterozygous mutation in the CST3 gene on chromosome 20p11.
Identifier: DOID:0070788
Synonyms: ADLDWA
Parent terms: is a autosomal dominant disease; is a leukodystrophy
Evidence codes: IEA electronic annotation

Associated genes (1):
- Cst3 (cystatin C): implicated via orthology, IEA based on CST3 (Hsa)
